Organism: Homo sapiens
Source: Human Phenotype Ontology gene annotations

Genes with this phenotype in their diseases (4):
- AIFM1 (apoptosis inducing factor mitochondria associated 1): spondyloepimetaphyseal dysplasia, Bieganski type (OMIM:300232)
- COL10A1 (collagen type X alpha 1 chain): Metaphyseal chondrodysplasia, Schmid type (ORPHA:174, frequent); Schmid metaphyseal chondrodysplasia (OMIM:156500)
- HDAC6 (histone deacetylase 6): X-linked dominant chondrodysplasia, Chassaing-Lacombe type (ORPHA:163966, very frequent); X-linked dominant chondrodysplasia, Chassaing-Lacombe type (OMIM:300863)
- RMRP (RNA component of mitochondrial RNA processing endoribonuclease): Metaphyseal Dysplasia without Hypotrichosis (OMIM:250460)

Phenotype: Metaphyseal cupping of metacarpals
Metaphyseal cupping affecting the metacarpal bones.
Identifier: HP:0006028
Synonyms: Cupping of wide portion of long bone of hand; Metacarpal/metaphyseal cupping
Parent terms: is a Metaphyseal cupping
